Disease: non-syndromic X-linked intellectual disability 50
Species: Mus musculus
Database: Alliance of Genome Resources disease annotations
Description: A non-syndromic X-linked intellectual disability characterized by moderate intellectual disability that has material basis in mutation in a region on chromosome Xp11.3-p11.21.
Identifier: DOID:0112029
Synonyms: INTELLECTUAL DISABILITY, X-LINKED 50; MRX50; XLID50; X-linked intellectual developmental disorder 50; X-linked mental retardation 50
Parent terms: is a non-syndromic X-linked intellectual disability
Evidence codes: IEA electronic annotation

Associated genes (2):
- Huwe1 (HECT, UBA and WWE domain containing 1): implicated via orthology, IEA based on TOM1 (Sce)
- Syn1 (synapsin I): implicated via orthology, IEA based on SYN1 (Hsa)
